microRNA set: response to kainic acid (GO:1904373)
Species: Rattus norvegicus
Database: miEAA, GO Annotations indirect mature

microRNAs (9):
- rno-miR-1-3p
- rno-miR-138-5p
- rno-miR-140-5p
- rno-miR-15b-5p
- rno-miR-16-5p
- rno-miR-200a-3p
- rno-miR-34a-5p
- rno-miR-93-5p
- rno-miR-9a-5p
